Organism: Drosophila melanogaster
Source: Gene Ontology annotations
Aspect: biological process
Evidence codes: IBA biological aspect of ancestor

Genes annotated directly (1):
- mre11 (meiotic recombination 11): involved in, IBA

GO term: mitochondrial double-strand break repair via homologous recombination
The repair of a double-strand break in mitochondrial DNA in which the broken DNA molecule is repaired using homologous sequences.
Identifier: GO:0097552
Synonyms: mtDSB repair via homologous recombination
Parent terms: is a recombinational repair; is a mitochondrial double-strand break repair
